Organism: Homo sapiens
Source: miEAA, miRTarBase mature

microRNAs (1):
- hsa-miR-125b-5p

microRNA set: SFRP5
